Organism: Homo sapiens
Source: Harmonizome dataset HPO Gene-Disease Associations
Set type: phenotype
Association: gene-phenotype associations by mapping disease genes to disease phenotypes
Measurement: association by data aggregation

Genes (117):
ABCA12, ABHD5, ALDH3A2, ALOX12B, ALOXE3, ANOS1, AP1S1, ARSL, BLM, BRAF, CARD14, CERS3, CHD7, CHKB, CLDN1, COL4A5, CYP4F22, DOLK, DST, DUSP6, EBP, ELOVL4, ERCC2, ERCC3, FERMT1,
FEZF1, FGF17, FGF8, FGFR1, FLG, FLRT3, GBA1, GJB2, GJB6, GTF2H5, HESX1, HRAS, HS6ST1, IL17RD, KISS1R, KRAS, KRT1, KRT10, KRT14, KRT16, KRT17, KRT2, KRT6A, KRT6B, KRT9,
LIPN, LORICRIN, MAP2K1, MAP2K2, MBTPS2, MT-CO1, MT-CO2, MT-CO3, MT-ND1, MT-ND4, MT-ND5, MT-ND6, MT-TF, MT-TH, MT-TL1, MT-TQ, MT-TS1, MT-TS2, MT-TW, NIPAL4, NLRP3, NOD2, NSDHL, NSMF, PEX1,
PEX10, PEX11B, PEX12, PEX13, PEX14, PEX16, PEX19, PEX2, PEX26, PEX3, PEX5, PEX6, PEX7, PHGDH, PHYH, PIGA, PIGL, PNPLA1, POMP, PROK2, PROKR2, PSAT1, RIN2, SAT1, SBDS,
SEMA3A, SHOC2, SLC27A4, SLURP1, SNAP29, SOX10, SPINK5, SPRY4, ST14, STIM1, STS, SUMF1, TACR3, TGM1, VIPAS39, VPS33B, WDR11

Gene list: ichthyosis
An abnormality of the skin characterized the presence of excessive amounts of dry surface scales on the skin resulting from an abnormality of keratinization. (Human Phenotype Ontology, HP_0008064)
Link: http://compbio.charite.de/hpoweb/showterm?id=HP:0008064
